Set: hodgkins
Species: Homo sapiens
Database: Harmonizome dataset GeneRIF Biological Term Annotations
Set type: biological term
Association: gene-biological term associations from literature-supported statements describing functions of genes
Measurement: association by literature curation

Genes (82):
CD14 CCL17 PRDM1 MGMT NOS3 PIK3R1 CLU FCGR3A RASSF1 JAK2 HGF POU2AF1 CFLAR MIR9-1 MST1R TIMP1 ERBB2 DPP4 CD19 NFKB1 EGR1 BAX IRF4 FGF2 GSTP1
NAPRT CD302 JUN MIR106B TNK1 LY75 MMP9 STAT6 SH2D1A PTPN11 CDKN2A HLA-G REL BSG FOXO3 CXCL12 MMP2 VEGFA TBX21 CCNE1 SLC29A1 HDAC1 SLAMF1 B2M CD79A
TNFAIP3 BCL6 SPI1 MDM2 IL10 IL6 PAX5 CD40LG PRKCH IL13 TP53 BAD TNFRSF8 BCL2 NOS2 TNF TOP2A TUBB2A MIR17 BCL11A TRAF3 NFKBIA CYLD ALK HDAC3
MS4A1 ADARB1 MET IL11RA TNFSF13B ID2 HDAC2
